microRNA set: dopamine receptor binding (GO:0050780)
Species: Homo sapiens
Database: miEAA, GO Annotations indirect mature

microRNAs (2):
- hsa-miR-320a-3p
- hsa-miR-378a-5p
